Gene list: PMC8236887-Table 1.XLSX-Down-co-DEGs-Supplementary Table 1 The Down-Regulated Consensus DEGs
Species: Homo sapiens
Database: Enrichr library Rummagene signatures
Study: PMC8236887
Set type: gene sets mined from supplementary tables of open-access papers
Resource: https://rummagene.com/

Labelled down (431):
NDRG3 MEA1 SLC35B1 CAMK1 ATP6V1B2 TIMM23B PPM1E SLC9A6 ATP6V0A1 UCHL1 TRAPPC6B SLC44A5 LRTM2 NUDT2 EXOC6 HDAC9 KIF17 PRSS3 HTR2A EFNB3 PWWP3B FGF13 ATP6V0C NAGPA ENC1
OXCT1 TIMM8B PPP2R2C SLC16A14 ARHGEF9 ATP6V1A SGIP1 TAFA1 SCOC TFPT SYAP1 ATOH7 HPCA TIMM17A MRPL15 SMUG1 ADCYAP1 VIPR1 STOML2 PGK1 NRN1 CDK7 UQCRH IGSF21 ABHD14A
RGS4 AP1S1 GDAP1L1 SYT4 RASGRF1 LARGE1 PTPN3 ZNRD2 GALNT9 ACVR2A ATP5MC1 SCN3B DGUOK TOLLIP SEZ6 FRMPD2 ACTR3B ATP5F1B ENSA ENPP5 SST MRPL16 PAK1 DNM1L PRSS1
CHAF1B FGF12 ST8SIA3 SERPINF1 GPR158 GOT2 TOMM70 HS6ST3 GABRB3 NKRF SLC25A14 TMEM121B MAP1LC3A PIM2 RTN3 DGKE ATP1A3 MOAP1 PPEF1 LSM3 DLAT TOM1L1 PKIB HECTD2 NELL2
AGGF1 TAFA2 TOR1A GABARAPL3 ARL6 EXOSC5 TAGLN3 PSMD8 SYP EPHA5 NDUFAB1 GABRG2 SCG2 LRRTM1 BMAL2 SPA17 DUSP4 ATP6V1C1 CLBA1 ADAMTS8 DLG3 WDR7 INPP4A BASP1 SLC25A4
SLC25A27 SLC30A3 CPT1C UBE2S IDH3G NCALD CHRM1 CDC27 ST6GALNAC5 SLC60A1 ALAS1 RAB14 SEC61A2 PCMT1 DYNC1LI1 UBL5 STX1A ARL8B KLK7 SNAP25 AP2M1 FRMPD2B G3BP2 NEU1 UBE2E3
SEZ6L2 ZMAT2 GBA1 LZTS1 MRPL45 MRPL40 COPS5 VDAC1 MKKS UQCRHL AK5 ARHGAP20 XK TNFRSF21 NPY5R CALN1 DNAJA4 BRF2 HARS1 GHITM PDXP ADD2 NUDT21 SEH1L RAB27B
IMP3 LANCL2 CRMP1 COP1 CYC1 DLGAP1 BYSL FH STYK1 PNMA1 MANEAL SNX10 STAU2 ELAPOR1 NDUFB5 NRXN3 MYG1 GULP1 GRM8 CHIC1 TXNDC9 CCNA1 SCYL1 MRPS9 KCNAB2
TMEM17 DRG1 DNAJC6 CHID1 SERPINI1 TLN2 ACP1 PLAAT1 METAP1 IDH3B DACH2 EEIG2 ATP6AP1 YAF2 ATP5MJ ACTR10 GAD1 CAMK4 DDX1 IMMT ATXN10 BSCL2 NETO2 CBLN4 PPP2CA
JPT1 CADPS TMEM35A TRIM32 EBNA1BP2 EPHA4 UQCRFS1 FUNDC1 MSH2 CRYM AKAP5 PAM SLC4A3 UQCRFS1P1 UBE2N ST8SIA5 KATNAL1 SUCLA2 EIF4E3 NELL1 KIFBP MAST3 CDK5 DNAJC19 GABRA5
NDUFA9 ATP8A2 RNMT DLD KCNJ6 TYRP1 PLEKHB2 SEC61G NDUFAF1 OTUD5 GSTO1 NPTX2 RAD51C SLC4A1AP STK32C PMM1 ZDHHC23 CYFIP2 SLC1A6 UBE2T CALB1 PPME1 TPI1 MAGED1 SNAP91
GFM2 XKR4 CYRIA SLC6A17 COPS4 RPA3 BBS7 SULT4A1 MAL2 CHGB RHEBL1 GFPT1 RUNDC1 CROT GALNT14 CDH8 ATRN GABRA4 RGS7 STMN2 DOK4 HSPB3 ATP6V1G2 NRIP3 PSMD14
SYN2 HPRT1 PEF1 NME1 PFN2 ACTN2 RRAGB COMMD9 PPP1R14C GOT1 MAD2L1BP ZFAND2A MED8 SYT13 DDX10 ELOVL6 PRSS2 SSTR1 MRPL42 SYT1 EHD3 TM2D2 MLLT11 USP14 BDNF
GLRB SLC39A10 FAIM2 MRPS7 TRIM36 LRRC47 NETO1 ELMOD1 NEDD4L SRD5A1 PNOC SORCS3 KCNAB1 TIMM50 PHF14 ROBO2 ACOT7 SLC27A4 TSPAN7 COPS8 ATP6V1D MANBAL PTPRN2 KCNQ3 RIMS1
SNAPC5 SV2B NEUROD6 ELOVL4 RPP40 TRUB2 GAD2 DOC2A MARCHF4 SLC25A11 ZNF667 ARL9 DCTN3 CHRNB2 UBE2NL SERINC3 PRSS3P2 AASDHPPT CAP2 NDFIP2 DLGAP3 MRPL9 SLC32A1 EXOC8 PLD3
ATP6V1E1 TRAPPC5 YWHAB NXPH1 CCKBR GALNT17 WNT10B TUSC2 NDUFV2 NDN KCNJ3 PLCL2 FBXO3 CACNA2D1 VLDLR C1QTNF4 MAPK9 GRIN2A SNCA PIN1 PCDH8 INSIG2 SVOP CA10 MAP2K1
NKIRAS1 TBCC CACNG3 INA PDHB BRMS1L PSMC3 VPS35 YRDC DUSP6 TOMM20 KIAA0513 HAPLN1 YWHAZ MTX2 OLFM3 ANXA6 RNF14 STXBP1 HS3ST2 COPS3 PTPRR BLOC1S2 KCNF1 TIMM23
PFDN4 GABARAPL1 DNAJA2 SRPRB ANKRD39 FABP3
